Disease: Severe beta thalassemia
Species: Homo sapiens
Database: DisGeNET, all sources
UMLS: C2873756
Class: Disease or Syndrome

Score below 0.1, mostly text-mined (9):
HBA1 HBA2 HBB ENTPD1 CSF3 DNTT FOXO3 HBG1 HBG2
